# fatty acid synthase activity

Organism: Homo sapiens
Source: Gene Ontology annotations
Aspect: molecular function
Evidence codes: EXP inferred from experiment; IBA biological aspect of ancestor; IDA direct assay; IEA electronic annotation

Catalysis of the reaction: acetyl-CoA + n malonyl-CoA + 2n NADPH + 2n H+ = long-chain fatty acid + n+1 CoA + n CO2 + 2n NADP+.

Genes annotated directly (1):
- FASN (fatty acid synthase): enables, EXP PMID:18455495; EXP PMID:26851298; IEA; IBA

Complexes and other annotated entities (1):
- Fatty acid synthase complex: enables, IDA PMID:39979457

Identifier: GO:0004312
Synonyms: fatty-acid synthase activity
Parent terms: is a acyltransferase activity, transferring groups other than amino-acyl groups
